neuropeptide catabolic process
Sus scrofa, Gene Ontology annotations

The chemical reactions and pathways resulting in the breakdown of neuropeptides. Neuropeptides are signaling peptides that travel across a synaptic junction.

Identifier: GO:0010813
Parent terms: is a peptide catabolic process
Child terms with annotated genes: substance P catabolic process (3)
Aspect: biological process
Evidence codes: IBA biological aspect of ancestor; IEA electronic annotation; ISS sequence or structural similarity

Genes annotated directly (2):
- CTSH (cathepsin H): involved in, ISS; IEA
- LNPEP (leucyl and cystinyl aminopeptidase): involved in, IBA

Further genes annotated to more specific terms (3):
ACE, ECE1, MME
